Gene set: hsa-miR-606
Species: Homo sapiens
Database: Harmonizome dataset TargetScan Predicted Nonconserved microRNA Targets
Description: microRNA 606. microRNAs (miRNAs) are short (20-24 nt) non-coding RNAs that are involved in post-transcriptional regulation of gene expression in multicellular organisms by affecting both the stability and translation of mRNAs. miRNAs are transcribed by RNA polymerase II as part of capped and polyadenylated primary transcripts (pri-miRNAs) that can be either protein-coding or non-coding. The primary transcript is cleaved by the Drosha ribonuclease III enzyme to produce an approximately 70-nt stem-loop precursor miRNA (pre-miRNA), which is further cleaved by the cytoplasmic Dicer ribonuclease to generate the mature miRNA and antisense miRNA star (miRNA*) products. The mature miRNA is incorporated into a RNA-induced silencing complex (RISC), which recognizes target mRNAs through imperfect base pairing with the miRNA and most commonly results in translational inhibition or destabilization of the target mRNA. The RefSeq represents the predicted microRNA stem-loop. [provided by RefSeq, Sep 2009] (NCBI Entrez Gene Database, 693191)
Link: http://www.targetscan.org/cgi-bin/targetscan/vert_70/targetscan.cgi?mirg=hsa-miR-606
Set type: microRNA
Association: target gene-microRNA associations predicted using nonconserved miRNA seed sequences
Measurement: association by computational motif search

Genes (310):
RGS17 HACE1 SVIP DCLRE1A ZNF674 SLC10A7 PLGLB1 PLGLB2 NUF2 TENT5D SHC4 ASAH1 TRMT11 TXLNG PDE12 RAD51 ADAM10 PTPN13 ETAA1 GPR34 ZNF626 CD44 PSMA5 TNFSF13B SLC6A15
DDX60L PBK WBP4 RNF11 MPZL2 CLIC4 CYS1 CSNK1G3 TUBE1 GNL3 L3HYPDH TRIM38 SPAG8 SLC39A12 GPR143 DPYD XPNPEP3 ANKFY1 TSC22D1 TDRD9 ZNF879 APRG1 CDK2AP1 ZFP42 RAB2B
MAF BPTF ASCC3 COLEC11 ZNF485 ZBTB10 SMYD4 WRN CLCN5 ARMC1 MTCP1 SSPN CNST HRG CNTNAP2 AGK PROSER2 PPM1B PAH NKAIN3 ANAPC7 LTN1 SH3BP5 ROS1 OPRM1
SRP54 EPS8 TNFSF11 GDAP1 TMEM200A ASNSD1 LRP2BP RBM8A KIDINS220 VEZT ZHX1 SH3BP5L ZNF614 FDX1 STC1 PHACTR2 DMAC1 EGF APC SPCS1 HFM1 ACADM SIM1 CYBRD1 SOX30
TBXT KLHDC1 MOB4 IL17D PAX6 PRMT2 CXCL5 SLC17A6 HSPE1-MOB4 TCF24 AKR7L DHFR2 TRUB1 CLEC4E TTN WDR17 CD1E ZNF280D CENPQ RCSD1 KLHL42 MRPS10 TMEM236 EPHA5 ICE2
XRCC5 ZNF185 STYX PPP1CB SESTD1 LGSN CLDN20 PTCD2 CTTNBP2 PRY SPTSSA HUS1 SLC27A6 ZMPSTE24 IL12B MTSS1 FIBIN AKAP5 PRY2 ODF2L LRP12 BRWD1 YTHDC2 CUL5 DYNLT2B
TOP2A METTL21A RAB10 ALDH1A1 RAPGEF6 ARPC1A TSLIG3A TVP23B ZNF660 MBL2 SLC9C2 METTL9 BNIP2 APOBEC2 C12orf60 ERVV-2 PCNX4 ENOX2 ZNF671 FAM217B POLK DNAJB7 ACVR1C LAMTOR5 NDUFB4
KDM5A FSAF1 N4BP2 ATP5MG PABPC4L FFAR2 ME1 DDX60 ZNF16 RPS23 ARMCX3 PPM1K GUF1 BMPR1B PPP1R13L BCAT1 CCNA1 TMLHE SLC5A12 DIRAS3 PARD6B SAXO6 N4BP2L2 HSDL1 SAV1
ZNF776 GTPBP4 LINC01465 NKRF TIGIT TCIM ZRANB2 ADNP2 CAMK1D MAP1LC3B PDHX STOML3 CENPE RPP30 CLUL1 ATP5MC3 IL20RA NYX DAZ4 SACS WDR43 ELOVL4 DAZ1 DAZ2 DAZ3
PRKACB UBE2NL IBSP SLITRK2 RALGAPA1 HCFC2 ATP10D TRAF5 ILDR2 BACH1 ZDHHC2 RBM45 TMEM144 CYP4V2 TOR1AIP2 COL9A1 ANAPC16 F2RL2 ZSCAN31 XKRY TSEN2 SCAMP1 ATP7A LMOD3 CALM2
ZNF823 PCDHB6 AIPL1 RHOXF2B HAUS2 ATP6V1B2 XKRYP7 GEMIN5 APOOL ARHGEF12 COQ9 RHOQ RHOXF2 ITGA2 KLHL28 RAX CTSV KIF14 COL12A1 SOX11 TOR1AIP1 DENND4C BTBD1 LZTFL1 IKBIP
CA2 C15orf40 ZNF257 ATP11B PCDH15 TBX22 ZNF140 CEP76 SLC30A4 RD3 ARHGAP6 NR2C1 ATP13A3 SDE2 CALCR CCDC39 PAK2 NALCN RHPN2 MPL PRP4K C18orf63 GLT6D1 USP30 WDR7
TM4SF20 NET1 IQCK CABLES2 GAPT ATP8A1 GMNC SNRPD1 ERCC8 MSANTD3
